Organism: Canis lupus familiaris
Source: Gene Ontology annotations
Aspect: biological process
Evidence codes: IEA electronic annotation

Genes annotated directly (1):
- WNK4 (WNK lysine deficient protein kinase 4): involved in, IEA

GO term: aldosterone secretion
The regulated release of aldosterone into the circulatory system. Aldosterone is a pregnane-based steroid hormone produced by the outer-section (zona glomerulosa) of the adrenal cortex in the adrenal gland, and acts on the distal tubules and collecting ducts of the kidney to cause the conservation of sodium, secretion of potassium, increased water retention, and increased blood pressure. The overall effect of aldosterone is to increase reabsorption of ions and water in the kidney.
Identifier: GO:0035932
Parent terms: is a organic hydroxy compound transport; is a mineralocorticoid secretion
